PMC4248790 F4
Homo sapiens, Enrichr library PFOCR Pathways 2023

Study: PMC4248790
Set type: genes read from a pathway figure of a published paper
Resource: https://pfocr.wikipathways.org/

Genes (9):
- DNMT3A (DNA methyltransferase 3 alpha)
- DNMT3B (DNA methyltransferase 3 beta)
- DNMT3L (DNA methyltransferase 3 like)
- FKBP6 (FKBP prolyl isomerase family member 6 (inactive))
- MOV10L1 (Mov10 like RNA helicase 1)
- PRMT5 (protein arginine methyltransferase 5)
- TDRD1 (tudor domain containing 1)
- TDRD9 (tudor domain containing 9)
- WDR77 (WD repeat domain 77)
